# maintenance of blood vessel diameter homeostasis by renin-angiotensin

Organism: Rattus norvegicus
Source: Gene Ontology annotations
Aspect: biological process
Evidence codes: ISO sequence orthology; ISS sequence or structural similarity

The process in which the diameter of a blood vessel is changed due to activity of the renin-angiotensin system.

Genes annotated directly (4):
- Agt (angiotensinogen): involved in, ISO
- Agtr1a (angiotensin II receptor, type 1a): involved in, ISS; ISO
- Agtr1b (angiotensin II receptor, type 1b): involved in, ISS
- Serpinf2 (serpin family F member 2): involved in, ISO

Further genes annotated to more specific terms (5):
- Agtr2 (angiotensin II receptor, type 2)
- G6pd (glucose-6-phosphate dehydrogenase)
- Mas1 (MAS1 proto-oncogene, G protein-coupled receptor)
- Mrgprd (MAS related GPR family member D)
- Rhoa (ras homolog family member A)

Identifier: GO:0002034
Synonyms: regulation of blood vessel diameter by renin-angiotensin
Parent terms: is a regulation of systemic arterial blood pressure by renin-angiotensin; is a blood vessel diameter maintenance
Child terms with annotated genes: angiotensin-mediated vasoconstriction involved in regulation of systemic arterial blood pressure (3); angiotensin-mediated vasodilation involved in regulation of systemic arterial blood pressure (5)
